# adipose tissue development

Organism: Bos taurus
Source: Gene Ontology annotations
Aspect: biological process
Evidence codes: IBA biological aspect of ancestor; IEA electronic annotation; ISS sequence or structural similarity

The process whose specific outcome is the progression of adipose tissue over time, from its formation to the mature structure. Adipose tissue is specialized tissue that is used to store fat.

Genes annotated directly (3):
- ARID5B (AT-rich interaction domain 5B): involved in, IEA; ISS
- GPR82 (G protein-coupled receptor 82): involved in, IBA
- XBP1 (X-box binding protein 1): involved in, ISS

Genes annotated directly: involved in, IEA (8):
ABHD15, DYRK1B, FTO, HRAS, LRP5, PGRMC2, VPS13B, ZNF516

Further genes annotated to more specific terms (1):
- DGAT2 (diacylglycerol O-acyltransferase 2)

Identifier: GO:0060612
Parent terms: is a connective tissue development; part of animal organ development
Child terms with annotated genes: fat pad development (1)
